GO term: type II interferon-mediated signaling pathway
Species: Danio rerio
Database: Gene Ontology annotations
Description: The series of molecular signals initiated by interferon-gamma binding to its receptor on the surface of a target cell, and ending with the regulation of a downstream cellular process, e.g. transcription. Interferon gamma is the only member of the type II interferon found so far.
Identifier: GO:0060333
Synonyms: gamma-interferon-mediated signaling pathway; immune interferon signaling pathway; interferon-gamma-mediated signaling pathway; interferon-gamma-mediated signalling pathway; type II IFN-mediated signaling pathway
Parent terms: is a interferon-mediated signaling pathway; part of cellular response to type II interferon
Aspect: biological process
Evidence codes: IBA biological aspect of ancestor; IEA electronic annotation

Genes annotated directly (2):
- stat1b (signal transducer and activator of transcription 1b): involved in, IEA
- ifng1r (interferon gamma related): involved in, IBA
